nuclear lumen (GO:0031981)
Saccharomyces cerevisiae, YeastEnrichr library GO Cellular Component 2018

Set type: genes annotated to a Gene Ontology cellular component

Genes (338):
CDC20, SHQ1, SRP40, BUD23, REB1, UTP11, DIS3, CDC40, FIG4, HAS1, SPO12, HOS2, RLP7, MTR4, PAL2, UPF3, RRP8, RRN9, MRC1, RBP95, SPB4, EST2, IPI1, HMG1, YLR126C,
FOB1, MSH5, NSR1, MRD1, MPP10, ECM16, NSI1, NOP7, LSM5, SNU13, HAP5, CTK1, TUB1, MRT4, DBP8, RPD3, ARP6, RPA34, MLP2, SIR3, TOM1, FPR4, ACS2, NOP19, JIP5,
PPH3, RRP40, NOP1, NOP14, RPT4, RBD2, RRP36, CSA1, REA1, CTK3, POM152, BMT5, GCN4, HSP104, RPT5, MOT1, CTM1, RPT3, UTP7, SGD1, RKM2, LRS4, UTP21, RAD51, KAP104,
TRF5, NSG1, UAF30, TOF1, EFM1, RRP7, HEH2, LST8, RPT6, NSP1, IMP4, POL5, RIX7, LSM6, EBP2, LCD1, CTK2, BMT2, KAP123, YBL028C, MKT1, BTN2, NMD5, MSH2, DCC1,
NUR1, DHR2, UTP30, DRS1, ESC1, LAS1, CMR1, RLP24, RPA190, ULS1, RPB3, UTP22, TOP1, SPO11, FAF1, POM34, LRP1, ARX1, ASI3, TMA23, AIR2, RPT2, SQS1, YCR087C-A, CSM1,
KRR1, RRP5, PRM3, SBP1, UTP23, ASI1, FCF1, RPC10, FAL1, RPL7B, NUG1, NAF1, MLP1, PXR1, CDC14, RRN10, RPF1, MPP6, UTP15, UTP6, GLN1, TRI1, NOP15, RRP14, UBP10,
UTP18, MAF1, DIP2, BFR2, NDT80, SCC2, AIR1, MAK5, RRP46, UTP9, MTR3, PCH2, CDC21, MAK16, RRP42, EDC2, UTP5, NAN1, RRN11, RAD52, JJJ1, RRP12, DBP3, NOP53, NOP6,
SAS10, LHP1, NOC4, NOP8, STE12, SSF2, DBP7, RPF2, RSA1, GAS1, RNT1, RRN7, TOF2, LSM3, IFH1, GAR1, SKI6, PWP2, UPA1, RKM1, HMO1, HRP1, NOP56, NOP9, MDH2,
KRE33, DBP9, HCA4, UTP8, CBF5, MSH4, NOC3, RAD23, SEC13, URB2, SIR2, YAP7, REX4, YTM1, IPI3, RRT14, RRP6, RPT1, LSM8, SRP1, ROK1, NIP7, NOP58, PWP1, PIR1,
EFG1, RRP15, CSL4, PAP2, EST1, RSA4, ZUO1, QCR6, RSA3, NOP12, CST9, CIC1, SRC1, NOG1, PSE1, LAC1, APJ1, MDY2, CGR1, SLX9, YCS4, FPR3, RAP1, UTP25, ERB1,
RPL15B, LOC1, RPA49, KRI1, DBP6, RRS1, PUF6, SWM2, MOD5, RRB1, MOB1, NOG2, RRN3, SUS1, RIX1, LSM7, DUS3, UTP14, RRP3, DUG2, SSF1, LSM4, NOP16, PPH22, UTP20,
NOP4, ESF1, SGS1, SPB1, FCF2, TRM112, RRP9, SRP68, EMG1, BUD22, UTP13, RRP4, KAP95, LSM2, OPI1, RRP1, LCP5, FHL1, GTT3, BMS1, ENP2, ESF2, DBP10, NSA1, NOP13,
ECM1, RRP43, TSR1, RRN5, RCM1, RPS13, NET1, UTP10, SHU1, NOC2, NOP2, TGS1, CDC27, MTR10, TIF6, ULP1, RMP1, UTP4, RPN5, NSA2, PAP1, URB1, HMG2, SKI8, RRP45,
ENP1, PNO1, DYN2, SOF1, NVJ1, MPS3, BRX1, RCL1, GLC7, FYV7, BUD21, CTF4, APC4
